acetyltransferase
Homo sapiens, Harmonizome dataset GeneRIF Biological Term Annotations

Set type: biological term
Association: gene-biological term associations from literature-supported statements describing functions of genes
Measurement: association by literature curation

Genes (110):
TERT, SAT1, SIRT6, CYBB, HBB, NAA40, NAA11, PCNA, ATM, TAF5L, DYRK1A, ESCO1, PPARGC1A, NAA35, HDAC7, NAA15, GSK3A, NAA30, KAT5, AR, PAF1, CTBP1, SP3, ULK1, CCDC134,
TRIM22, SIRT1, ZBTB16, GAPDH, PDK2, SLC18A3, MAPK14, H2AX, KDM3B, KAT2A, PTGS2, CDKN2A, CREBBP, CDK11A, HSD11B2, CRAT, KAT6A, AKT1, KAT8, HDAC9, PYGO2, HDAC4, MYC, RELA, TP53,
NFKB2, GAL, RUNX3, SIRT2, KAT6B, HPSE, NFKB1, FOXP3, EP300, EIF5A, NOS1, GSK3B, NAA50, NAA10, KAT7, ITGA9, NAA80, NAT10, TADA3, DEK, SMC3, HNRNPU, APOE, IL5, PRKCD,
BUB1B, NEUROD1, LMO2, LPCAT2, COMT, NAA20, NAA16, STAT3, ATXN7, CIITA, NAA25, MAP2K6, TRRAP, NAA60, KAT2B, H2AZ1, SDC1, RIPK1, MDM2, CHAT, JMJD6, RUVBL1, BCAS3, ESCO2, MRTFA,
DLAT, H3-4, HDAC1, KMT2D, KDM1A, SUN1, HSF1, E2F1, CDKN1A, SP1
